nuclear envelope organization
Caenorhabditis elegans, Gene Ontology annotations

A process that is carried out at the cellular level which results in the assembly, arrangement of constituent parts, or disassembly of the nuclear envelope.

Identifier: GO:0006998
Synonyms: nuclear envelope organisation
Parent terms: is a membrane organization; part of nucleus organization; part of endomembrane system organization
Child terms with annotated genes: pronuclear envelope synthesis (1); nuclear membrane organization (18)
Aspect: biological process
Evidence codes: IBA biological aspect of ancestor; IMP mutant phenotype; ISS sequence or structural similarity

Genes annotated directly (4):
- cnep-1 (CTD nuclear envelope phosphatase 1 homolog): involved in, ISS
- emr-1 (Emerin homolog 1): involved in, IMP PMID:22171324
- lem-2 (LEM protein 2): involved in, IMP PMID:22171324; IMP PMID:25653391
- vps-34 (Phosphatidylinositol 3-kinase catalytic subunit type 3): involved in, IMP PMID:11927551

Genes annotated directly: involved in, IBA (12):
ifa-1, ifa-3, ifa-4, ifb-1, ifb-2, ifc-1, ifc-2, ifd-1, ifd-2, ifp-1, lmn-1, mua-6

Further genes annotated to more specific terms (16):
- let-92 (Serine/threonine-protein phosphatase 2A catalytic subunit)
- lpin-1 (LNS2/PITP domain-containing protein)
- efa-6 (Exchange factor for Arf-6)
- oma-2 (CCCH-type zinc finger protein oma-2)
- R12C12.5 (Charged multivesicular body protein 4b)
- plk-1 (Serine/threonine-protein kinase plk-1)
- ima-2 (Importin subunit alpha-2)
- wee-1.3 (Membrane-associated tyrosine- and threonine-specific cdc2-inhibitory kinase wee-1.3)
- cdk-2 (Cyclin-dependent kinase 2;cyclin-dependent kinase)
- oma-1 (CCCH-type zinc finger protein oma-1)
- chmp-7 (CHMP7 winged helix domain-containing protein)
- vps-32.1 (Charged multivesicular body protein 4b)
- rbm-39 (RRM domain-containing protein)
- vps-60 (Charged multivesicular body protein 5)
- vps-20 (Charged multivesicular body protein 6)
- lem-4 (Ankyrin repeat and LEM domain-containing protein 2 homolog)
